Organism: Homo sapiens
Source: DISEASES (Jensen lab), knowledge channel; confidence from 1 to 5

Genes annotated directly (1):
- MRPL39 (mitochondrial ribosomal protein L39): confidence 4, UniProtKB-KW

Genes annotated directly: confidence 5, MedlinePlus | confidence 4, UniProtKB-KW (19):
SDHA, COX15, MT-ND2, COXFA4, PDHA1, MT-ND5, COX10, MT-ND3, POLG, MT-ND6, MT-ATP6, TACO1, SCO2, NDUFS7, LRPPRC, NDUFAF5, SURF1, NARS2, NDUFV1

Genes annotated directly: confidence 5, MedlinePlus (72):
- AIFM1 (apoptosis inducing factor mitochondria associated 1)
- BCS1L (BCS1 ubiquinol-cytochrome c reductase complex chaperone)
- BTD (biotinidase)
- COA3 (cytochrome c oxidase assembly factor 3)
- COA5 (cytochrome c oxidase assembly factor 5)
- COA6 (cytochrome c oxidase assembly factor 6)
- COA7 (cytochrome c oxidase assembly factor 7)
- COA8 (cytochrome c oxidase assembly factor 8)
- COX14 (cytochrome c oxidase assembly factor COX14)
- COX20 (cytochrome c oxidase assembly factor COX20)
- COX5A (cytochrome c oxidase subunit 5A)
- COX6B1 (cytochrome c oxidase subunit 6B1)
- COX8A (cytochrome c oxidase subunit 8A)
- DLAT (dihydrolipoamide S-acetyltransferase)
- DLD (dihydrolipoamide dehydrogenase)
- EARS2 (glutamyl-tRNA synthetase 2, mitochondrial)
- ECHS1 (enoyl-CoA hydratase, short chain 1)
- ETHE1 (ETHE1 persulfide dioxygenase)
- FARS2 (phenylalanyl-tRNA synthetase 2, mitochondrial)
- FASTKD2 (FASTK mitochondrial RNA regulator 2)
- FBXL4 (F-box and leucine rich repeat protein 4)
- FOXRED1 (FAD dependent oxidoreductase domain containing 1)
- GFM1 (G elongation factor mitochondrial 1)
- GFM2 (GTP dependent ribosome recycling factor mitochondrial GFM2)
- GTPBP3 (GTP binding protein 3, mitochondrial)
- HIBCH (3-hydroxyisobutyryl-CoA hydrolase)
- IARS2 (isoleucyl-tRNA synthetase 2, mitochondrial)
- LIAS (lipoic acid synthetase)
- LIPT1 (lipoyltransferase 1)
- MT-CO1 (mitochondrially encoded cytochrome c oxidase I)
- MT-CO2 (mitochondrially encoded cytochrome c oxidase II)
- MT-CO3 (mitochondrially encoded cytochrome c oxidase III)
- MT-ND1 (mitochondrially encoded NADH dehydrogenase 1)
- MT-ND4 (mitochondrially encoded NADH dehydrogenase 4)
- MT-TI (mitochondrially encoded tRNA isoleucine)
- MT-TK (mitochondrially encoded tRNA lysine)
- MT-TL1 (mitochondrially encoded tRNA leucine 1 (UUA/G))
- MT-TV (mitochondrially encoded tRNA valine)
- MT-TW (mitochondrially encoded tRNA tryptophan)
- MTFMT (mitochondrial methionyl-tRNA formyltransferase)
- NDUFA1 (NADH:ubiquinone oxidoreductase subunit A1)
- NDUFA10 (NADH:ubiquinone oxidoreductase subunit A10)
- NDUFA11 (NADH:ubiquinone oxidoreductase subunit A11)
- NDUFA12 (NADH:ubiquinone oxidoreductase subunit A12)
- NDUFA2 (NADH:ubiquinone oxidoreductase subunit A2)
- NDUFA9 (NADH:ubiquinone oxidoreductase subunit A9)
- NDUFAF2 (NADH:ubiquinone oxidoreductase complex assembly factor 2)
- NDUFAF6 (NADH:ubiquinone oxidoreductase complex assembly factor 6)
- NDUFS1 (NADH:ubiquinone oxidoreductase core subunit S1)
- NDUFS2 (NADH:ubiquinone oxidoreductase core subunit S2)
- NDUFS3 (NADH:ubiquinone oxidoreductase core subunit S3)
- NDUFS4 (NADH:ubiquinone oxidoreductase subunit S4)
- NDUFS8 (NADH:ubiquinone oxidoreductase core subunit S8)
- NDUFV2 (NADH:ubiquinone oxidoreductase core subunit V2)
- PDHB (pyruvate dehydrogenase E1 subunit beta)
- PDHX (pyruvate dehydrogenase complex component X)
- PDSS2 (decaprenyl diphosphate synthase subunit 2)
- PET100 (PET100 cytochrome c oxidase chaperone)
- PET117 (PET117 cytochrome c oxidase chaperone)
- PNPT1 (polyribonucleotide nucleotidyltransferase 1)
- SCO1 (synthesis of cytochrome C oxidase 1)
- SDHAF1 (succinate dehydrogenase complex assembly factor 1)
- SERAC1 (serine active site containing 1)
- SLC19A3 (solute carrier family 19 member 3)
- SLC25A19 (solute carrier family 25 member 19)
- SUCLA2 (succinate-CoA ligase ADP-forming subunit beta)
- SUCLG1 (succinate-CoA ligase GDP/ADP-forming subunit alpha)
- TPK1 (thiamin pyrophosphokinase 1)
- TRMU (tRNA mitochondrial 2-thiouridylase)
- TSFM (Ts translation elongation factor, mitochondrial)
- TTC19 (tetratricopeptide repeat domain 19)
- UQCRQ (ubiquinol-cytochrome c reductase complex III subunit VII)

Term: cytochrome-c oxidase deficiency disease
A mitochondrial metabolism disease that is characterized by deficiency of cytochrome c oxidase, myopathy, hepatomegaly, hypertrophic cardiomyopathy, lactic acidosis, and Leigh syndrome, and is caused by mutations related to oxidative phosphorylation.
Identifier: DOID:3762
Synonyms: complex IV deficiencies; complex IV deficiency; Cox Deficiencies; Cox Deficiency; cytochrome-c oxidase deficiencies; cytochrome-c oxidase deficiency
Parent terms: is a mitochondrial metabolism disease
Child terms with annotated genes: Leigh disease (77)
